transmitter-gated monoatomic ion channel activity
Xenopus tropicalis, Gene Ontology annotations

Enables the transmembrane transfer of an ion by a channel that opens when a specific neurotransmitter has been bound by the channel complex or one of its constituent parts.

Identifier: GO:0022824
Parent terms: is a extracellular ligand-gated monoatomic ion channel activity; is a transmitter-gated channel activity
Child terms with annotated genes: glutamate-gated receptor activity (20); serotonin-gated monoatomic cation channel activity (5); GABA-gated chloride ion channel activity (4); transmitter-gated monoatomic ion channel activity involved in regulation of postsynaptic membrane potential (37)
Aspect: molecular function
Evidence codes: IEA electronic annotation

Genes annotated directly: enables, IEA (7):
glra1, glra2, glra3, gria1, gria2, gria3, gria4

Further genes annotated to more specific terms (44):
chrna1.2, grin3b, grik3, grin2b, gabra1, grin1, grik5, chrng, XB5799637, chrnb3, gabrp, LOC116410385, LOC100487782, LOC101731452, chrnb1, grin2c, chrnd, chrna4, chrne, grid2, chrna7, gabrg2, grin3a, chrnb4, grik4,
dedd2, chrna10, htr3a, chrnb2, htr3b, chrna6, chrna1, chrna5, grin2a, grin2d, LOC101732933, LOC100494266, grik1, chrna9, chrna3l, grik5l, chrna2, grik2, grid1
